# granulocyte - Respiratory System

Organism: Homo sapiens
Source: Enrichr library HuBMAP ASCTplusB augmented 2022
Set type: marker genes of a cell type
Resource: https://hubmapconsortium.github.io/ccf-asct-reporter/

Genes (102):
ADORA3, AIF1, AQP9, BTK, C1QA, C1QB, C1QC, C3AR1, CCL18, CCL4, CCR1, CCR2, CCR5, CD163, CD1C, CD2, CD244, CD300A, CD300LF, CD3D, CD3E, CD48, CD52, CD53, CD74,
CD86, CLEC10A, CLEC12A, CLEC5A, CMKLR1, CSF1R, CSF2RB, CSF3R, CX3CR1, CXCL9, CYBB, DOK2, F13A1, FCGR2B, FCGR2C, FCGR3A, FCGR3B, FGR, FOLR2, GIMAP4, GIMAP5, GIMAP6, GIMAP7, GIMAP8, GZMA,
GZMK, HCK, HLA-DRA, ICOS, IGHA1, IGHG1, IGHM, IGKC, IGLC2, IKZF1, IL10RA, JAML, JCHAIN, LCP2, LILRB2, LY86, LYZ, MARCO, MNDA, MPEG1, MRC1, MS4A1, MS4A4A, MS4A6A, MS4A7,
NCF4, NCKAP1L, P2RY13, PARVG, PIK3R5, PIK3R6, PLEK, PTPRC, RASAL3, RGS1, RNASE6, SAMSN1, SASH3, SIGLEC1, SIGLEC7, SLA, SLAMF1, SNX20, SPI1, TAGAP, TASL, TLR8, TMEM273, TYROBP, VSIG4,
WDFY4, ZNF831
